PMC10363146-41598 2023 38681 MOESM1 ESM.pdf-457-MAPK7 MAPK7
Homo sapiens, Enrichr library Rummagene kinases

Study: PMC10363146
Set type: gene sets mined from supplementary tables of open-access papers
Resource: https://rummagene.com/

Genes (25):
- TRAF3 (TNF receptor associated factor 3)
- CDC42SE1 (CDC42 small effector 1)
- FLNA (filamin A)
- SPRY1 (sprouty RTK signaling antagonist 1)
- PPRC1 (PPARG related coactivator 1)
- CYTH2 (cytohesin 2)
- IRAK2 (interleukin 1 receptor associated kinase 2)
- STEAP4 (STEAP4 metalloreductase)
- PTBP1 (polypyrimidine tract binding protein 1)
- SKIL (SKI like proto-oncogene)
- GTPBP2 (GTP binding protein 2)
- CHSY1 (chondroitin sulfate synthase 1)
- ZFP36L1 (ZFP36 like 1 zinc finger CCCH-type)
- ING1 (inhibitor of growth family member 1)
- ARHGAP17 (Rho GTPase activating protein 17)
- FOSL2 (FOS like 2, AP-1 transcription factor subunit)
- POLR1C (RNA polymerase I and III subunit C)
- TGIF2 (TGFB induced factor homeobox 2)
- ELL (elongation factor for RNA polymerase II)
- TREML2 (triggering receptor expressed on myeloid cells like 2)
- SPEN (spen family transcriptional repressor)
- DUSP1 (dual specificity phosphatase 1)
- RASSF1 (Ras association domain family member 1)
- SERPINB8 (serpin family B member 8)
- RALGDS (ral guanine nucleotide dissociation stimulator)
